ESR1-26153859-MCF-7-HUMAN-BREASTCANCER (part 1 of 2)
Homo sapiens, Harmonizome dataset ChEA Transcription Factor Targets 2022

Study: PMID:26153859
Set type: transcription factor
Association: target gene-transcription factor associations from low-throughput or high-throughput transcription factor functional studies
Measurement: association by data aggregation

Genes (3581):
ATG4D, TMEM64, TXK, ZC3H12D, FANCF, CMTR2, MAPK6, ASB7, TP53I3, LSM14B, MRPL24, TRIM33, MAPK8IP3, SMG5, GREB1, ATG5, TSPAN4, TMEM198, CAPZA2, TATDN2, PMS1, MID1, EIF2AK3, NECTIN2, ZP3,
GZF1, ESRRA, FAM168A, ADGRF4, UVRAG, PTGS1, DDB2, HEBP2, CYB5R1, COX5A, SLC39A10, THTPA, CNGB1, CDS1, BAG2, RHOBTB3, MISP, VTCN1, CLSTN3, DSP, DAAM1, ZNF337, MTIF3, LNPK, ZNF804B,
PMPCB, BEGAIN, PNPLA8, PSMD4, NAA35, ADCY10, MGMT, TSC22D4, EPHA3, AKAP8, MCUB, CCDC59, RPIA, LRRC8B, RAB30, PPEF1, TMX4, SHCBP1L, LOXL1, CD274, ZNF281, CNIH1, DDX54, DCAF11, TMEM14A,
FAM3A, TBC1D15, ALKBH2, PAPOLA, DCUN1D5, PLA2G15, VANGL1, AP5B1, ELMO3, ANKRD16, COP1, ZHX2, NKIRAS1, DUSP2, PSMG2, DGAT1, TOM1L2, WWOX, EPS8, KIF2C, BTBD10, VEPH1, SLC25A45, SLC11A2, TET1,
MYL6, CCDC88A, SEC14L2, BORCS5, CLUH, SLITRK6, RRAS, HSPB8, KMT5C, GTF2I, SP2, ARL6IP6, MEST, SLC3A2, PRPF3, SNX1, SPAG17, UQCRC2, LOC728743, DMAC2L, PPP1R3C, PRKCI, TLR2, MTHFD1L, USP53,
TARP, MYL12A, KCTD13, SFXN2, ABCD3, GOLPH3, TCEA2, PRC1, RNH1, SH2D3C, JMJD8, LITAF, TESK1, TRPM4, FTSJ3, PSCA, KCNIP2, ZC3H4, GLCCI1, TMA16, GALNT12, PADI4, VGLL4, ZNF846, PDS5A,
TGIF2-RAB5IF, KCNN4, SH3RF1, CFAP99, FAAP100, CACFD1, MOB4, PHLDA1, KIF12, SPESP1, SPRY3, KLRG2, LRCH3, ORAI3, HMCES, LGALS9, KDM3A, PDCD6IP, TOGARAM1, ITSN2, GK5, HSPE1-MOB4, RAB32, RGL2, IL17REL,
MACF1, SEH1L, ATF3, SLC40A1, RPS3A, ERG, HNRNPF, USP54, CFAP206, TRPS1, TMEM178B, GTF2H4, ZNF764, SFSWAP, RPS13, MT1A, IER3, METTL9, ZSCAN16, PPCDC, ZNF394, COX16, COL12A1, FASTKD1, SYT6,
NBR1, CEP135, XKR8, TRIM56, SURF1, DENND4C, PLA2G4B, SLC35B4, ATG101, SERINC3, UCKL1, PMEPA1, LYSMD1, PITX2, PLAC1, ACTN1, ZNF107, CCT7, MPC2, BSG, THRB, KLHL12, RASEF, GLRA3, ASTL,
HP1BP3, SRD5A3, ADAT2, PRR15, LNX2, WDR4, CRLF2, ZFC3H1, PSMA5, USP36, TJP3, NELL1, SLC12A5, PLA2G2A, HENMT1, KLC4, DCTPP1, SDHAF1, TMEM87B, HDLBP, PIWIL4, SACK1A, CEBPB, BCL2L2-PABPN1, NOLC1,
ZNF8, SFI1, MAML3, CALCOCO2, LONRF2, PYURF, SLC39A4, NUP54, PFDN1, CNOT11, ONECUT1, HCFC1R1, POLR2M, PARP10, LARS2, IL10RA, ZCCHC8, STRADA, GMEB1, GBF1, CDK4, ATP5MC3, TAOK3, SFT2D3, POU2F3,
RBBP8NL, CLDN25, EXOC2, ARF3, FUS, LHX2, KHDC4, ADGRD1, OSR2, NDUFAF3, RHOC, SEMA4C, TBPL1, ZSCAN22, EXT2, NDUFC2-KCTD14, MKRN1, CLK1, TARS3, RGS10, GNL1, AJUBA, PPP1R11, TLE1, MRPS23,
ABI1, ABT1, CCDC12, DHRS3, ZNF638, HDAC11, VWA5B2, MX1, SPHK2, MPI, WDR24, ZNF778, CHRM1, TPCN1, TEX22, ZNRD2, FUCA1, TMPRSS2, TAFA2, COPB1, WEE1, KLC2, RAD51D, CTNND2, RBL2,
LARGE2, MMP16, SPNS1, KRAS, CXXC5, RADIL, TMC8, SPINT2, ZNF706, MAP3K11, PCOLCE, MTUS1, RUVBL2, CUL3, EID1, CASD1, PET117, LPIN1, SERTAD3, PDGFRB, AOPEP, PRRT3, MCRIP2, MTHFR, ANXA9,
TMED2, NDRG3, UGT2B17, USPL1, PAQR4, PMVK, UNC45A, STK32C, AURKAIP1, FPGS, STPG4, IQCK, ARIH2, HOXB3, WDR83OS, ZCCHC4, NMNAT3, SLC4A1AP, RINT1, MSMB, TBCCD1, PAH, ZSCAN25, LMBR1, TNNT2,
MLLT11, NPEPPS, ZFAND5, ACOT8, NOXA1, NR2C1, TLR5, SMARCA5, TBXA2R, FZD5, FNTB, DUSP12, COPG1, SMIM5, NUDT3, FBXO36, JAK2, AFF1, DUS2, APBA2, SCD, EHD1, LMBR1L, SH3TC1, AP4B1,
TIMM10, PFKFB2, THEM6, CRACR2B, CD55, THBS1, NFKBIA, NAA40, ATP8B1, PIP5KL1, RASGRP2, NOM1, DNAJB6, KCTD5, COX17, CHTOP, STX6, TCP11L2, EDN2, DOCK8, SLC35E2B, TBX6, SDR39U1, ZBTB1, CTSH,
SLC18A1, WDR55, CEL, GHRHR, TMC6, ALDH5A1, ACAD8, HSPA8, ATP10D, DBP, CIB3, PPM1M, MSMO1, DPY19L4, CDKN1B, P2RX7, SMARCD1, ZFP36L1, TNFRSF6B, TSFM, KIF21A, CARMIL1, ERCC1, EEF1A1, AFF4,
CYBA, DPH3, RHOF, RERG, ZNF544, SLC35D1, SRGAP1, HNRNPH1, MKKS, MCC, XPR1, TRAPPC6A, IL20RA, GIPC1, BCAS4, RAB18, PHGR1, SDSL, LAMTOR4, NDUFS2, TGFA, CREBRF, GRHL1, DGKE, SUMF2,
CHD3, CDK2AP2, CLK4, IFI30, TNFRSF10A, RFESD, KREMEN2, KCNJ15, PKD1L2, TARS1, CD99, GTF3C3, FBXL4, STARD8, MYO7A, PPIC, PCK1, JRK, PPP2R5B, SPTB, DDX21, ZNF593, BRPF1, CYB561, ICOSLG,
SPINK4, MANEA, NEU3, DDX41, BCCIP, GCHFR, AHCY, ITGB4, VWA3A, RAB17, TAF11, FOXK2, C2CD3, MAFG, SNAPC5, MARS1, TFRC, ZNF446, MCAT, DDAH2, STX16, LTBR, SYNGR1, MED26, CREB3,
S100A10, CAPN13, SEPTIN12, STIM2, DNAJB12, GRPEL1, NAA80, PRLR, CUTC, BLM, ARF6, PTCH1, TIGD1, UTP3, OCLN, NDUFB3, ANAPC10, TMTC3, GPD1L, CFAP61, HMGCS1, PRRT1, ATG16L2, NUBPL, AMZ1,
SYTL5, SERPINB9, EFCAB10, SLC33A1, METTL3, DENND2D, NUDT15, DENND4A, DERL1, SMIM7, ANXA11, SH3PXD2A, SECISBP2, DNAJA4, RAB10, HYOU1, H2BC8, EBPL, CDC50B, DPF1, NDUFV3, TLN2, KCNMB4, GDF9, OVOL1,
SLC44A4, TVP23B, GALNT6, SOX13, AHCYL1, MS4A15, NCR2, MNT, LDHA, JPT2, WNT5B, MRPL30, EIF2S1, RSAD1, ASIC3, GET4, ZNF724, SLC38A1, ZFAND1, ZBTB45, INHBE, NSA2, DDIAS, PLS1, SH2D4A,
CIB1, RRAGA, ART4, LEMD3, S100A16, YTHDF1, MASTL, ZNF572, CDKN2AIP, POC1B-GALNT4, HMGN4, SPAG4, NAPEPLD, PCBD2, DCUN1D4, DENND4B, ZSCAN2, CCNA1, KCNK5, ZNF335, FBLN2, GPR137, ZC3H10, TYSND1, ZNF354B,
LGMN, CITED2, INO80C, LRP6, SGK3, VSIG10L, ORC5, MRPL33, DNAJC22, U2AF1, CCDC146, RUBCNL, MYLIP, GAD2, FITM2, CAPN9, NCBP2AS2, CD63, NRL, DHTKD1, SMIM8, CAMK2D, TBC1D30, RING1, RAPGEF4,
TIGD3, SF3B2, EXOSC9, TARBP2, KIF3B, FEM1B, SHISA5, RFNG, ANAPC2, NPDC1, TMEM140, RPL13, SMURF2, MAVS, EEFSEC, KLHL13, CPQ, CAMLG, NADSYN1, TBX3, SPDEF, CCL15, TMPRSS13, PCMTD2, MRPL16,
ABCF1, LPAR1, NUP155, SERPINA3, BCAR3, FZD1, LPIN3, CPAP, DUSP18, PUF60, CIZ1, EML1, NEK2, NUDCD1, SPIN1, SACK1E, MTMR6, CCL13, PA2G4, GPER1, GCOM1, HMGCL, YY1AP1, SLC1A5, SPATA24,
PLCB4, KIF3C, DBT, NTRK2, YWHAG, SNX24, BHLHA15, SKIDA1, RAD23B, FIS1, STOM, ACBD5, MRPL42, SLC25A51, ZNHIT1, EPPK1, BTBD18, FAR2, SLC31A1, CLPB, IFITM10, ZFP36, HEATR5A, BAIAP2, TRIM25,
POLR3C, GFER, NIM1K, EMC3, SNRPD1, CST5, FAM178B, TOP2B, ZNF181, NBN, PML, ANKRD34A, KRT23, MTMR9, DUSP13B, TTC21A, RPL12, NOL11, IGSF9, ADGRG1, TP53I11, SIX2, RTBDN, MINDY4, LYRM1,
NEU1, CLSTN2, KCTD3, ITPK1, ACAT1, NR1H3, SENP1, ADORA3, SRSF7, UBA5, YWHAZ, RBM4B, EML3, CAND1, MPPE1, DCK, ADAMTS9, ARL8B, TIMM8B, CGN, AVPR1B, PSMD8, CABLES1, CNST, SOAT1,
COG7, FBXL14, ZNF184, VTN, BTG1, ANKAR, SEMA3C, UMODL1, YIPF2, KIF7, RPS26, TFF1, SUCO, EARS2, EPB41L5, SPTSSB, MLEC, ARMH3, OTUD6B, CLEC4C, ANAPC5, LRRC58, GLI3, KHNYN, LAMA5,
ALDH3A2, EFS, PKM, RWDD1, LXN, SPIRE2, NR4A3, TK1, FBXL13, SF3B3, RFWD3, ITGA7, HMCN1, UGGT1, TMEM26, SMARCD2, MRRF, CLCN4, PNN, FRA10AC1, ERN1, ATP6V1G1, RTN4RL2, GLI4, MTG2,
RIOK3, KCNF1, PEBP1, CPSF1, DNAJC19, ACP6, TMEM185B, PEX16, MTSS1, STAP2, LRRC56, USP8, CATSPERE, UBQLN1, EXD2, NOL3, RNF149, CS, CLCC1, APTX, OCIAD2, ZC3H6, ESCO1, PPIL3, PIK3C2A,
EPS8L1, DLG4, SUCLG1, EFHD1, UBXN2A, DEPTOR, RUSC1, BCL2L13, DTX3L, CWC27, GULP1, PPFIA4, MRPL38, KCNK6, MEGF8, PPP4C, RASSF5, SS18, MEF2A, DNAAF5, PSMD2, THAP1, ANAPC13, RAD50, EMC8,
SLC50A1, PHTF1, TTC31, CYFIP1, LAMP2, AARSD1, ATP2B4, CCDC9, VIRMA, POP7, ZNF565, PEX11B, WFS1, ITPKB, AKAP1, PROM2, SKA1, CYC1, MIEN1, CNNM2, FASTKD4, HYPK, AGAP3, EPHA4, TOGARAM2,
RPS27, OSMR, JUNB, NME2, SPATA17, RASAL1, WDHD1, RARA, HPD, MCOLN1, IL1R1, COQ8B, MRS2, LATS1, ARPC1A, ITGB2, COMMD5, HEXIM2, PPP2R3C, AGA, METTL17, MRNIP, SNRNP40, ZNF292, CAPNS1,
IGFBP4, BZW1, MBOAT1, THRSP, BANP, MAP3K3, STK11, CORO6, IFRD1, SYDE2, PSRC1, EDC4, ECE1, OCIAD1, OGG1, HOXC9, LRATD2, SPATC1, ASCC3, CCDC163, UNC13D, FIBP, RDH16, FAT1, HCAR1,
IL15RA, CHMP5, TMEM135, CAST, CASP9, IKBKE, LYNX1, PAGR1, KANSL3, MFSD8, TAL2, TRIM44, KDM2A, SLC25A10, CHD1L, ERLN, ZFAND4, GAS6, DLG3, TBC1D2, GSTZ1, HIGD2B, DNAJC10, NINJ2, GTF3C4,
TUBA1B, SLC44A1, NIPAL2, EP400, GPX2, LRP12, PATJ, DCAF8, KLHDC1, ZNF16, TMEM41A, OTULIN, TAGLN2, SUMF1, BBS1, ZNF7, CLCN6, GALNT3, XXYLT1, NUAK1, RTRAF, EIF4B, DENR, IFT122, TSNAXIP1,
UAP1, CUX1, LRR1, BPHL, PUS1, TIPARP, OVOL2, EPB41L2, CA12, GALNT2, BRSK1, FADS3, NDUFC1, POLR2H, ESYT3, BPIFB1, EPN3, CDHR2, TOP3B, RPS7, SAXO4, SOS1, ZBTB26, PNPLA7, P2RY6,
MAP1LC3B2, DCBLD1, ZNF428, MCM2, VWA2, SLC25A30, IPO4, SCAF11, ITFG2, PRSS27, ARPC4-TTLL3, ZNF468, FGD3, EME2, HBP1, PLXND1, G6PD, CNOT2, EGFR, CYP1A1, EEA1, HMGB2, CEACAM19, IFNGR1, PRRG4,
NBL1, TMSB4X, FAM25A, ZNF823, CPEB2, FAM219B, TRIP4, GSK3B, MRPL10, SSH3, WASHC4, FKTN, PIGV, NMT1, ACIN1, TMEM239, ANKRD39, DYNLRB1, COMMD2, TMEM120A, NUBP2, ABCB8, OPLAH, ISL1, MAD1L1,
ASH1L, SRFBP1, MYH9, BAZ2B, UBE2D3, HIPK1, ZNF385A, UBE2V1, RBSN, PGD, FLYWCH2, TSG101, SRP72, GADD45G, DNASE1L3, CCN3, SERTAD2, GPIHBP1, PRDX5, FIBCD1, TEX14, RAB11FIP3, PTRH2, STK26, CALR3,
ATL3, RANBP17, SAPCD2, COX7A2, PFDN5, COMTD1, KCNH2, KCTD21, PLEKHH3, UBE2G2, INSL6, TIGD4, HDAC2, ZNF839, VPS51, PPP1R35, ESPL1, CLDN6, ZNF34, SLC12A4, CDSN, KRT80, GPR37L1, OPA1, HERC5,
FRS2, ATF1, CRYBG1, ECSIT, SLC16A3, TMEM131L, LRP4, CALHM2, VASN, EHBP1L1, LEKR1, TMEM14C, NUP214, DRG2, PMS2, DUSP1, PLXNA1, DNMBP, UFL1, IDH1, DECR1, TMC5, LHX1, TNFRSF18, TLL2,
KRTCAP2, DDR1, INTS13, PTPMT1, IL17C, ADGRV1, ZNF251, BCL7B, ATP6V0D1, THEM4, LCNL1, SLC25A46, PRKCH, MICAL1, ADAP1, CIP2A, TIMM17A, KCNH6, PCCA, TMEM59, GADL1, DONSON, WASHC5, POLR3A, ANGEL1,
STX3, DARS1, SPG7, MDC1, TIMP2, UPK3A, HECTD1, CREBL2, CCNO, CYP4F3, NCOA4, CTF1, DLG5, DEPDC1B, CLN5, ZNF669, CLN3, TOM1L1, GSTA4, ZNF79, GREB1L, SEC24A, TMEM179B, AFG1L, RBM39,
TAF1C, TBC1D1, ATP7B, CDCA7L, LCA5L, HMOX2, RUVBL1, ARNT, KIAA1217, RMDN1, CLDN4, HNRNPD, ALDH3A1, GSTK1, NAGK, PPM1E, USH1G, CACNG4, CLASP2, NME6, ZNF518A, OPA3, LPCAT3, TSTD2, SLC61A1,
METAP2, CREB3L4, SLC39A6, RRM2, PLCG1, CYP3A43, BRD2, GOLM1, CEPT1, CHDH, ARHGEF10L, TDRD5, VDAC1, MBTPS1, CCDC174, LYPD3, EIF3E, CLCA2, IGFLR1, RAB39A, CARHSP1, TSPEAR, HDGF, TCAF1, CFAP410,
LRTOMT, DNAH14, PTPN4, MAP2K3, SLAIN2, SUCLA2, KAT6A, ACACB, ZNF331, APOA1, ESR1, TRAPPC10, CHN2, ARL14EP, CDK12, WBP1L, SNAP47, ID1, NAPRT, ZFAT, B3GALT4, RNF139, IL37, ZNF3, ZNF114,
PITPNM1, NRBP2, PRKAG1, NOS1, PPP1R3D, STMP1, LDLR, PIK3C2G, CP, CDKN3, NELL2, ARHGEF1, DIMT1, EFHC1, USP30, EVPLL, KLHL41, SNAPC3, MYOM3, CHKA, FCHSD2, SLC46A2, OXSR1, GALT, ARHGEF39,
TMSB10, ANKRD2, TTBK1, ZNF789, MOCS1, AKT1, BRINP2, TACSTD2, KRT8, NDUFB7, ABCA5, CTNNB1, CKS1B, ERMP1, KLHDC10, PDZK1, ZNF843, GDPD3, NXNL2, AZF1, PDAP1, LIN7A, SUSD2, NIP7, SLC35E3,
ARPP19, JTB, SETD9, LLGL2, MRPL35, CERKL, HUS1, ARL6IP1, RNF207, MTMR4, RPS6KA4, MGP, DPAGT1, DDIT3, TNS2, CSPP1, GPR78, NME1, MCCC2, STEAP3, FKBP15, ARHGEF19, DMPK, LBHD1, PCID2,
PYROXD2, CRIP2, ACTR6, CBX1, CD151, TAMM41, CELF1, WARS1, GNB2, MPV17L2, AFG3L2, F11R, NACA, PSMB4, ARRDC4, TRAFD1, MIS18BP1, ZNF696, GALNT16, CAB39L, ZNRF1, KARS1, IFT46, SUMO1, S100A13,
LMTK2, SDR42E1, MINAR1, INPP4B, FNDC11, AZGP1, TSC22D2, TTK, E2F8, ADK, TIAL1, UBR2, IMMT, RBM4, FBXL16, TM9SF1, RFTN1, DUS1L, C2CD4D, UEVLD, GMFB, DCAF7, HUWE1, TSC1, ACYP2,
PLXNA4, PRKAG2, GNA13, RPS27A, TDP2, APEX1, CCDC138, ATP6V1B1, PHLDA3, ZNF485, NR2F6, KCNQ5, RNF13, GFOD1, ENPP3, FAF2, PLXNB2, CD160, TSEN54, CYP4F8, SLC25A1, ELF3, SERPINB1, RNF4, MOGAT2,
COPS4, SULT1A1, RPS6KB2, GTPBP8, E4F1, MRPL55, SGK1, THOC1, SSTR2, ZFYVE1, TMEM63C, OCEL1, RPL24, SLC6A17, SRSF1, ZNF345, SELENOP, TMEM217, LNPEP, NPEPL1, LRCH4, PLEKHG6, NTNG1, MID1IP1, ADORA1,
FMO1, YEATS4, GBE1, TDG, MYO6, FDXR, PPP1R15B, TRMT61B, NUP85, DCLK2, NAT8, SYNRG, NR4A1, SMIM14, CNOT4, BRI3BP, SLC39A1, NUTF2, FAM13A, NTHL1, FGFR4, TMEM37, PPP2CA, DDX5, SPMIP10,
SERP1, EHD4, HS6ST2, SNX10, SPRED2, ATP1A1, SACK1B, KANK2, PXN, CFAP46, EXOSC4, EEF1AKMT2, ANKRD12, CHPF2, ZER1, CDKN2D, CSRP2, THAP8, ADGRG7, SLC23A2, BDKRB2, PHPT1, NECAB3, SQSTM1, CARD19,
CDK17, MDH2, PSG1, TENT5C, SEC14L1, TSPYL5, MYOF, C1QTNF6, DDX20, SERPINE1, MSX2, EYA2, NFASC, SLC25A3, NDUFV2, CYSRT1, ABCC3, AMMECR1L, DNAJB1, SPRYD3, TNFAIP1, SERPINA11, IQCE, SLC25A19, RHOB,
YWHAQ, STAT3, PGR, MGST2, TSTD1, TATDN1, SCNN1A, FLOT1, IST1, MAN1A1, FAM161B, ZAN, TOB1, ATL2, ABCB9, MAN1A2, SART3, HINT2, DUSP5, PCCB, KCTD11, VMA12, YTHDF2, EBAG9, DBN1,
ANKRD1, PCYT1A, FUCA2, GSE1, PGS1, CA2, RPSA2, MAN2C1, MOCS3, TRIQK, ZNF44, MAPKAP1, ECI1, ESYT2, NBPF10, SMPDL3A, ZNF430, ATP23, MAP2K7, GAB1, RBKS, ADGRE5, NPC1, SNX4, IBTK,
TCTN2, LUC7L2, ARID5B, SUGT1, RBM8A, GOLGA2, PRMT2, KATNA1, GPD2, TPD52L1, RPL3L, ZNF510, ZC3H14, PCTP, MISP3, NUFIP2, SLC51B, PLEKHS1, TMEM164, TBL1X, PCYOX1, CYP1B1, SUN2, ADAM22, EEF1D,
TLR9, SH2B1, MCM7, EPS8L2, ST7L, ITGAV, VSIG2, OSGIN1, FKBP4, TWNK, IQCH, ARG2, ZNF785, PSMD12, ADAR, KRT15, CCN2, MYO1C, SLC35A2, KCNV1, STON1, PPP1R12B, CLDN3, ZNF517, THUMPD3,
PANK2, PER1, SLC38A2, RAB3GAP1, GATAD2B, CATSPERB, SLC2A4RG, PIM3, TM7SF2, GRHPR, RCAN1, MGAT4B, ZFAND2A, FANCI, POLD1, NTAN1, MRPS31, RPL32, ADIRF, PARP8, SRP9, RPL7L1, TRIP11, MEMO1, PDZD2,
ADAMTSL4, MICOS10-NBL1, CAV1, RAD52, SLC37A4, RACK1, ZBTB40, CMBL, KRTCAP3, ACER2, STARD5, CNBP, HK1, E2F2, RGS16, JADE1, TMEM25, NECAP2, RNF103, CYP4F11, KAZALD1, PITPNC1, SS18L1, RANBP2, PHACTR4,
TECPR1, TBC1D10B, ATP2C2, BNIP1, CSDE1, HINT1, RIPK2, TRMO, NEURL2, RHOD, PSMD3, RILPL2, RAB2B, RNPS1, ZNF302, TMC4, MMP17, PLSCR1, TPRA1, DHX40, FXYD1, SYCP2L, TUSC1, PRICKLE1, BBOF1,
MICAL2, ATG10, CORO2A, AAMP, UPRT, MORN2, TMEM44, CEBPG, ADD1, SIGLEC15, JAGN1, NIT2, ADAM9, POLD3, ASB6, SLC19A2, TRAPPC9, GPRC5A, PCIF1, ZNF148, HINT3, B3GALNT1, ZNF48, POLR3B, PRUNE2,
ADAM8, TMEM129, SEMA4B, IFT88, PLD6, MRPS30, SEPTIN9, RIDA, DSN1, CIAO1, POLR2D, JDP2, PLEKHB2, POLR3E, BCAP29, NBPF1, MIPEP, UBE2Q1, EVPL, GOLGA3, ZNF263, LYPD6B, SFXN3, SETD1A, MPC1,
CGREF1, UPF3A, RPL35, HMGCR, PIK3AP1, ZNF799, RALY, FADD, THAP6, MCL1, RPTOR, LYPD1, HSP90AB1, ACACA, MBD6, NADK, ABCC1, RPL37A, SLC30A6, MGLL, ZNF584, GPATCH8, LSR, PCF11, AMOTL2,
KCTD1, TAF2, IVNS1ABP, ESYT1, NDUFAF6, PTGER4, ARRDC1, TPK1, CEP128, ADI1, IGF2BP3, COPS9, FAM217B, TTC23L, L3HYPDH, BICD1, MUS81, TARS2, SLC9A2, NUAK2, DAPK2, PLK3, NHSL1, CYP4V2, FAM3B
